decreased poly(A) polymerase activity
Schizosaccharomyces pombe, PomBase single-locus phenotype annotations

A molecular function phenotype in which the observed rate of poly(A) polymerase activity (EC name polynucleotide adenylyltransferase activity) is decreased.

Identifier: FYPO:0005099
Synonyms: decreased PAP activity; decreased polynucleotide adenylyltransferase activity; reduced poly(A) polymerase activity
Parent terms: is a decreased catalytic activity; is a abnormal poly(A) polymerase activity

Genes whose perturbation gives this phenotype (1):
- cid1 (terminal uridylyltransferase Cid1): cid1-K144A (amino_acid_mutation, Not assayed or wild type, Enzyme assay data) PMID:24322298
